Organism: Xenopus tropicalis
Source: Gene Ontology annotations
Aspect: molecular function
Evidence codes: IBA biological aspect of ancestor; IEA electronic annotation; ISS sequence or structural similarity

Genes annotated directly (4):
- ada2: enables, IEA; IBA
- ada: enables, IEA; ISS; IBA
- mapda: enables, IBA
- ada.2: enables, IBA

Genes annotated directly: enables, IEA (8):
- adad1
- adad2
- adar
- adarb1
- adarb2
- adat1
- LOC100498023 (transmembrane protein KIAA1109-like)
- LOC101734304 (transmembrane protein KIAA1109-like)

Further genes annotated to more specific terms (2):
adat2, sco2

GO term: adenosine deaminase activity
Catalysis of the reaction: adenosine + H2O = inosine + NH4+.
Identifier: GO:0004000
Synonyms: adenosine deaminase reaction
Parent terms: is a hydrolase activity, acting on carbon-nitrogen (but not peptide) bonds, in cyclic amidines; is a deaminase activity
Child terms with annotated genes: tRNA-specific adenosine deaminase activity (8)
